# blood coagulation disease

Organism: Mus musculus
Source: Alliance of Genome Resources disease annotations
Further genes annotated only to more specific terms: 363
Evidence codes: IEA electronic annotation

A hematopoietic system disease that is characterized by abnormal blood clotting or bleeding.

Associated genes (6):
- Ggcx (gamma-glutamyl carboxylase): implicated via orthology, IEA based on GGCX (Hsa)
- Jak2 (Janus kinase 2): implicated via orthology, IEA based on JAK2 (Hsa)
- Klkb1 (kallikrein B, plasma 1): implicated via orthology, IEA based on KLKB1 (Hsa)
- F7 (coagulation factor VII): implicated via orthology, IEA based on F7 (Hsa)
- Apold1 (apolipoprotein L domain containing 1): implicated via orthology, IEA based on APOLD1 (Hsa)
- Plat (plasminogen activator, tissue): marker via orthology, IEA based on PLAT (Hsa)

Identifier: DOID:1247
Synonyms: abnormality of coagulation; blood coagulation disorder; blood coagulation disorders; postpartum coagulation defect; postpartum coagulation defect with delivery
Parent terms: is a hematopoietic system disease
Child terms with annotated genes: hemophilia (26); disseminated intravascular coagulation (16); hemorrhagic disease (359); thrombophilia (32); purpura (44); Inherited Blood Coagulation Disease (83); Coagulation Protein Disorders (38)
